Organism: Homo sapiens
Source: KEA3, PTMsigDB library
Content: substrates from PTMsigDB

Substrates (69):
ADD2, AGAP2, AMFR, AMPH, AR, ATM, AXIN1, BACE1, CCDC88A, CDK5R1, CLOCK, CRMP1, CTNNB1, DBN1, DNM1, DNM1L, DNMT1, DPYSL2, DPYSL3, DRD2, ELAVL1, EPRS1, FOXO1, FZR1, HDAC5,
HIF1A, HTRA2, HTT, KDR, LMTK2, LRRK2, MAP2K1, MAPT, MCL1, MEF2A, MEF2D, MYC, NDE1, NEFL, NFAT5, NFE2L2, NOS3, NR3C1, PHACTR3, PIK3C3, PIP5K1C, PLD2, PMAIP1, PPARG, PPFIA1,
PPP1CA, PPP1R2, PRKN, PRNP, PSEN1, PTK2, PXN, RB1, RPA2, SEPTIN5, SRC, STAT3, STMN3, TLN1, TP53, TPPP, TRPC6, VIM, XDH

Kinase: CDK5 (cyclin dependent kinase 5)
